GO term: tau-protein kinase activity
Species: Mus musculus
Database: Gene Ontology annotations
Description: Catalysis of the reaction: ATP + tau-protein = ADP + O-phospho-tau-protein on serine and threonine residues.
Identifier: GO:0050321
Synonyms: [Tau protein] kinase activity
Parent terms: is a protein serine/threonine kinase activity
Aspect: molecular function
Evidence codes: IBA biological aspect of ancestor; IDA direct assay; IEA electronic annotation; IGI genetic interaction; ISO sequence orthology; ISS sequence or structural similarity; TAS traceable author statement

Genes annotated directly (13):
- Brsk1 (BR serine/threonine kinase 1): enables, IDA PMID:15705853; TAS PMID:17482548; IEA; IBA; 1 more
- Brsk2 (BR serine/threonine kinase 2): enables, IDA PMID:15705853; TAS PMID:17482548; IEA; IBA; 1 more
- Cdk5 (cyclin dependent kinase 5): enables, ISS; ISO
- Csnk1d (casein kinase 1, delta): enables, IEA; ISS; ISO
- Gsk3a (glycogen synthase kinase 3 alpha): enables, IEA
- Gsk3b (glycogen synthase kinase 3 beta): enables, IDA PMID:15192701; IGI with Blvra (occurs in liver) PMID:27738106; IEA; ISS; 2 more
- Mark1 (MAP/microtubule affinity regulating kinase 1): enables, IEA; ISS; ISO
- Mark2 (MAP/microtubule affinity regulating kinase 2): enables, IEA; ISS; IBA; ISO
- Mark3 (MAP/microtubule affinity regulating kinase 3): enables, ISS; IBA; ISO
- Mark4 (MAP/microtubule affinity regulating kinase 4): enables, ISS; IBA; IEA; ISO
- Phkg1 (phosphorylase kinase gamma 1): enables, IEA
- Prkaa1 (protein kinase, AMP-activated, alpha 1 catalytic subunit): enables, IEA; ISS
- Ttbk1 (tau tubulin kinase 1): enables, ISO

Genes annotated directly: enables, IBA (5):
Gm5157, Gm5890, Gm6176, Gm6882, Sik3
